# middle frontal gyrus, left, inferior bank of gyrus

Organism: Homo sapiens
Source: Harmonizome dataset Allen Brain Atlas Adult Human Brain Tissue Gene Expression Profiles
Set type: tissue
Association: gene-tissue associations by differential expression of gene across tissues
Measurement: gene expression by microarray

High expression (26):
- KRT5 (keratin 5)
- TEX29 (testis expressed 29)
- PRAP1 (proline rich acidic protein 1)
- GPR20 (G protein-coupled receptor 20)
- MCOLN1 (mucolipin TRP cation channel 1)
- SEC16B (SEC16 homolog B, endoplasmic reticulum export factor)
- ASGR2 (asialoglycoprotein receptor 2)
- ARL4D (ARF like GTPase 4D)
- SPDEF (SAM pointed domain containing ETS transcription factor)
- TEX47 (testis expressed 47)
- POLR2E (RNA polymerase II, I and III subunit E)
- FAM234B (family with sequence similarity 234 member B)
- LAMA2 (laminin subunit alpha 2)
- NAA80 (N-alpha-acetyltransferase 80, NatH catalytic subunit)
- MEDAG (mesenteric estrogen dependent adipogenesis)
- MFGE8 (milk fat globule EGF and factor V/VIII domain containing)
- MUCL1 (mucin like 1)
- PTH2R (parathyroid hormone 2 receptor)
- CLDN20 (claudin 20)
- TNNT2 (troponin T2, cardiac type)
- RS1 (retinoschisin 1)
- VPS13D (vacuolar protein sorting 13 homolog D)
- OTOGL (otogelin like)
- SATB2-AS1 (SATB2 antisense RNA 1)
- TNFRSF14 (TNF receptor superfamily member 14)
- CHAF1A (chromatin assembly factor 1 subunit A)

Low expression (36):
- C5orf46 (chromosome 5 open reading frame 46)
- TTLL2 (tubulin tyrosine ligase like 2)
- C16orf90 (chromosome 16 open reading frame 90)
- ZNF333 (zinc finger protein 333)
- LMNTD2 (lamin tail domain containing 2)
- HAND1 (heart and neural crest derivatives expressed 1)
- TRIM61 (tripartite motif containing 61)
- MINPP1 (multiple inositol-polyphosphate phosphatase 1)
- SPMIP9 (sperm microtubule inner protein 9)
- RIPK1 (receptor interacting serine/threonine kinase 1)
- IFT52 (intraflagellar transport 52)
- CEACAM22P (CEA cell adhesion molecule 22, pseudogene)
- MAP2K7 (mitogen-activated protein kinase kinase 7)
- XKR8 (XK related 8)
- ZNF570 (zinc finger protein 570)
- ZXDB (zinc finger X-linked duplicated B)
- TTK (TTK protein kinase)
- GPX2 (glutathione peroxidase 2)
- AMIGO3 (adhesion molecule with Ig like domain 3)
- DEFB135 (defensin beta 135)
- LOC401480
- MOCOS (molybdenum cofactor sulfurase)
- MCHR2-AS1 (MCHR2 antisense RNA 1)
- ADIG (adipogenin)
- LINC02078 (long independently transcribed non-coding RNA 2078)
- RPN2 (ribophorin II)
- LGALS13 (galectin 13)
- CERS5 (ceramide synthase 5)
- MXD3 (MAX dimerization protein 3)
- SLC22A20P (solute carrier family 22 member 20, pseudogene)
- FBXL8 (F-box and leucine rich repeat protein 8)
- ZNF138 (zinc finger protein 138)
- MCM3 (minichromosome maintenance complex component 3)
- SMPDL3B (sphingomyelin phosphodiesterase acid like 3B)
- VPREB1 (V-set pre-B cell surrogate light chain 1)
- LIMK2 (LIM domain kinase 2)
